Gene list: HP_ENLARGED_NARIS
Species: Homo sapiens
Database: MSigDB 2026.2.Hs, Human Phenotype Ontology
Description: Enlarged naris. Increased aperture of the nostril. [PMID:19152422]
Exact source: HP:0009931

Members (6):
DDR2 MKS1 NAA10 NALCN NSD1 ZFX
